Organism: Rattus norvegicus
Source: Gene Ontology annotations
Aspect: molecular function
Evidence codes: IBA biological aspect of ancestor; IDA direct assay; IEA electronic annotation; ISO sequence orthology; ISS sequence or structural similarity

Genes annotated directly (6):
- U2af1 (U2 small nuclear RNA auxiliary factor 1): enables, IBA
- U2af2 (U2 small nuclear RNA auxiliary factor 2): enables, IEA; ISO
- U2af1l4 (U2 small nuclear RNA auxiliary factor 1-like 4): enables, IBA
- Zrsr2 (zinc finger (CCCH type), RNA binding motif and serine/arginine rich 2): enables, IBA; ISO
- Slu7 (spliceosome associated SLU7): enables, IEA; IBA; ISO; ISS PMID:15181151
- Hnrnpk (heterogeneous nuclear ribonucleoprotein K): enables, IDA PMID:22684629

GO term: pre-mRNA 3'-splice site binding
Binding to a pre-mRNA 3' splice site sequence.
Identifier: GO:0030628
Synonyms: pre-mRNA 3' splice site binding
Parent terms: is a pre-mRNA binding
